# ZNF71 (zinc finger protein 71)

Organism: Homo sapiens
Source: ChEA3 tissue library, lymphatic
Content: genes co-expressed with the factor in samples of this tissue

Co-expressed genes (300):
CHM, LSM11, CUBN, GRPEL2, TRIM5, POMK, CDKL1, ZNF17, ZNF805, RP11-709A23.2, MFAP3, RP11-430L17.1, ZNF468, WDCP, RP11-506B6.7, DIAPH2, CEP170, ZNF649, NRAS, RP11-271C24.3, TMOD3, ZNF792, SPIN4, SLC6A4, TMEM217,
AC090094.1, LUZP1, SPECC1L, LMBR1, GAPDHP59, ZNF28, GARRE1, ATF6, RP11-45M22.4, P4HA3, MARCHF3, KBTBD4, RNF2, RP11-292B8.2, PGM2L1, GNAI3, SGSM1, ZBED6, SWT1, BLOC1S5, TPM3P7, PAFAH1B2, CYP1A1, ZNF747, NRP2,
RELL1, DDX52, RPL5P30, EFL1, ELOCP19, RPS16P5, TRIM37, TOPORS, MARCKSL1P2, FBXO28, MTND1P11, USP13, ZNF790, NPM1P26, SNRK, RP11-288K12.1, AC005154.8, RLIM, B3GLCT, KIAA1586, FAM124B, SLC25A6P3, HNRNPA1P35, CA4, RNF138P1,
RP11-18B3.2, ADAM17, POLK, ARHGAP31, AK9, HNRNPA1P50, RP11-349G13.1, PHB1P12, RPL13P4, DNM1P46, RP11-144C15.1, AFAP1L1, RP11-697E2.7, VSTM2A, SMU1, LONRF3, C7orf25, AP5S1, SLC10A2, AGPAT5, PIEZO2, SMIM17, RPL13P6, KCNRG, AC096921.2,
PDLIM1P4, ZNF658, FOXO3B, BTBD10, ZNF669, ITGA2, RP11-173A6.2, ZNF551, ANGPTL7, ACBD5, GNB1L, FCF1P7, RP11-1060J15.3, PROX2, CTD-2501B8.1, RP11-320P11.1, PDP1, TUBB3P1, WDR70, VANGL1, RPL7P52, TIAM2, USP31, RP11-317B17.4, MTHFD2L,
SRBD1, RP11-289A15.1, AKT3, ZNF74, RPL23AP23, PKMP1, DYNLL1P2, IPPK, FABP2, POLHP1, UBE2D3P2, RP11-17P16.2, ZNF426, STAM, B3GNT4, RIMKLBP2, GPR137C, RPL35AP23, TMEFF1, FBXW8, ATP5PBP1, C9orf85, CPLANE1, RP11-548K12.1, RP11-12A20.7,
NCOR1, CRPPA, GCNT2, RPS15AP16, SCRN1, ZNF174, ATP5F1AP3, DYRK3, GDF5-AS1, RPS3AP12, BCLAF1P1, NCBP1, AC006011.4, CDCA4P1, HSD3BP5, TMOD2, VPS26BP1, BCL10, KCNJ9, ZFYVE1, C4orf17, RP11-326A13.3, RPL23AP55, AC016549.1, ZBTB33,
SERAC1, RPS6KB1, FASTKD2, GUSBP4, KPNA6, WFIKKN2, CTD-2083E4.5, EXOC6, RBAK-RBAKDN, ZNF256, NT5DC3, LRATD2, MTCO3P44, AC069542.1, LSMEM2, CTB-179I1.2, RP1-261D10.1, LRRC37A16P, SEMA3A, MAIP1, RP11-635N19.2, RPL23AP51, RAB43P1, GNL3L, ZNF507,
PRSS12, WRN, AMD1P3, DPRXP4, RP11-405L18.4, COG6, ZNF830, RP11-365D9.1, MTND5P25, B3GALNT2, GJB7, RP11-820K3.4, RP11-330L19.2, ZNF772, RPL21P136, RP11-479I16.2, EXOC8, GS1-259H13.7, ELAPOR2, PDE7B, LIMS3, FBXO30, ZNF526, RAD51AP1P1, NDUFB4P3,
ARL4A, AL590762.10, C16orf95, ZNF578, SNRPCP4, RPL12P21, RP11-665C16.1, IRAK2, ZFP64, RP11-677N16.1, ANGPT2, XPO4, MYO5A, ZNF433, RP11-269G24.7, COX6CP17, PHACTR2, IGBP1P1, COX6B1P5, PDE4B, SH3TC2, BTBD18, MTMR7, CYP26C1, RP4-800M22.2,
ZNF619, RPL7P17, AKIP1, ODAD1, NT5CP1, IPO9, ZNF398, VEZT, SANBR, PECAM1, RP11-55K22.2, CRNKL1, RP11-177N22.2, RPS27P16, NALCN, RPL23AP30, AP1B1P1, RP11-568G11.5, NUDCD1, ERVFRD-1, ZBTB34, TRAF6, KRT8P23, INVS, RP11-769N21.2,
MARK2P9, DCTN5, APELA, RP11-330M2.3, MYL12AP1, RP11-231N9.1, RPS26P21, AC125238.2, ATMIN, RASGRF2, TRBV7-5, ZNF281, PCDHGB4, TEX38, RP11-382D8.3, CARD6, ZNF701, TXNL4B, NMNAT1, BACE2, RP13-580B18.1, FMO8P, QRFP, RP11-449H3.3, RP11-544M22.13
